Gene list: everolimus
Species: Homo sapiens
Database: Enrichr library Enrichr Users Contributed Lists 2020
Set type: gene lists contributed by users
Resource: https://maayanlab.cloud/Enrichr

Genes (21):
PDPK2P, PIK3CG, EIF4B, ULK2, CAB39L, IKBKB, PRKAB2, PIK3CA, PRKCE, PDPK1, CAB39, RRAGC, RRAGD, TSC1, PIK3CB, RPS6KA5, PRKAB1, RRAGB, DDIT4L, PRKAA2, VEGFA
